Gene list: TG(24:0/20:2n6/20:5(5Z,8Z,11Z,14Z,17Z))
Species: Homo sapiens
Database: Harmonizome dataset HMDB Metabolites of Enzymes
Link: http://www.hmdb.ca/metabolites/HMDB47433
Set type: metabolite
Association: protein-metabolite associations by manual literature curation
Measurement: association by literature curation

Genes (34):
- MOGAT3 (monoacylglycerol O-acyltransferase 3)
- MGLL (monoglyceride lipase)
- APOE (apolipoprotein E)
- MOGAT2 (monoacylglycerol O-acyltransferase 2)
- MOGAT1 (monoacylglycerol O-acyltransferase 1)
- APOB (apolipoprotein B)
- CES1 (carboxylesterase 1)
- MTTP (microsomal triglyceride transfer protein)
- PNLIP (pancreatic lipase)
- PNLIPRP1 (pancreatic lipase related protein 1)
- SLC27A1 (solute carrier family 27 member 1)
- APOA5 (apolipoprotein A5)
- LIPG (lipase G, endothelial type)
- CPT2 (carnitine palmitoyltransferase 2)
- LIPA (lipase A, lysosomal acid type)
- APOA1 (apolipoprotein A1)
- DGAT1 (diacylglycerol O-acyltransferase 1)
- LPL (lipoprotein lipase)
- LIPC (lipase C, hepatic type)
- CETP (cholesteryl ester transfer protein)
- CPT1B (carnitine palmitoyltransferase 1B)
- CEL (carboxyl ester lipase)
- DGAT2 (diacylglycerol O-acyltransferase 2)
- CD36 (CD36 molecule (CD36 blood group))
- PNPLA4 (patatin like domain 4, phospholipase and triacylglycerol lipase)
- PLB1 (phospholipase B1)
- PNPLA3 (patatin like domain 3, 1-acylglycerol-3-phosphate O-acyltransferase)
- APOA4 (apolipoprotein A4)
- APOC3 (apolipoprotein C3)
- P4HB (prolyl 4-hydroxylase subunit beta)
- LIPF (lipase F, gastric type)
- LIPE (lipase E, hormone sensitive type)
- CPT1A (carnitine palmitoyltransferase 1A)
- PNLIPRP2 (pancreatic lipase related protein 2 (gene/pseudogene))
